Structure: Z4.apaappap
Species: Caenorhabditis elegans
Database: WormBase anatomy annotations
Description: Dorsal uterus; cell of pedigree Z4.apaappap.
Identifier: WBbt:0004085
Parent terms: is a gon herm dut; is a uv2

Genes expressed here (1):
- pnc-1 (nicotinamidase): WBPaper00035288
